Fenbendazole
Homo sapiens, Harmonizome dataset CTD Gene-Chemical Interactions

Link: http://ctdbase.org/detail.go?type=chem&acc=D005273
Set type: chemical
Association: gene-chemical associations by manual literature curation
Measurement: association by literature curation

Genes (17):
- CXCL8 (C-X-C motif chemokine ligand 8)
- CDKN1A (cyclin dependent kinase inhibitor 1A)
- CYP1A2 (cytochrome P450 family 1 subfamily A member 2)
- WEE1 (WEE1 G2 checkpoint kinase)
- GSTP1 (glutathione S-transferase pi 1)
- MAPT (microtubule associated protein tau)
- INCENP (inner centromere protein)
- TP53 (tumor protein p53)
- CBX5 (chromobox 5)
- IL6R (interleukin 6 receptor)
- VEGFA (vascular endothelial growth factor A)
- AURKB (aurora kinase B)
- MKI67 (marker of proliferation Ki-67)
- CDKN2A (cyclin dependent kinase inhibitor 2A)
- CDK1 (cyclin dependent kinase 1)
- TNF (tumor necrosis factor)
- CCL2 (C-C motif chemokine ligand 2)
